Organism: Homo sapiens
Source: Rat Genome Database disease ontology annotations
Evidence codes: IAGP association of genotype and phenotype

Genes annotated directly (2):
- TERT (telomerase reverse transcriptase): IAGP from ClinVar PMID:15814878
- TNFRSF13B (TNF receptor superfamily member 13B): IAGP from ClinVar PMID:16007086

Further genes annotated to more specific terms (2):
- IRF2BPL (interferon regulatory factor 2 binding protein like)
- PHIP (PHIP subunit of CUL4-Ring ligase complex)

Disease: chronic urticaria
An urticaria that is characterized by the presence of urticaria for a period exceeding 6 weeks, assuming symptoms for most days of the week.
Identifier: DOID:0080747
Synonyms: autoimmune urticaria; chronic autoimmune urticaria
Parent terms: is a urticaria
Child terms with annotated genes: chronic spontaneous urticaria (2)
